Organism: Schizosaccharomyces pombe
Source: Gene Ontology annotations
Aspect: biological process
Evidence codes: IBA biological aspect of ancestor; IEA electronic annotation

Genes annotated directly (2):
- dlc1 (dynein light chain Dlc1): involved in, IBA
- arp10 (actin-like protein Arp10): involved in, IBA

Genes annotated directly: involved in, IEA; IBA (7):
dhc1, dli1, klp2, klp3, klp8, klp9, pkl1

Genes annotated directly: involved in, IEA (4):
cut7, klp5, klp6, tea2

Further genes annotated to more specific terms (39):
- alp14 (microtubule polymerase alp14)
- alp4 (gamma tubulin complex GCP2 subunit Alp4)
- alp7 (kinetochore-associated protein Alp7)
- arp1 (centractin family actin-like protein Arp1)
- ase1 (antiparallel microtubule cross-linking factor Ase1)
- ask1 (DASH complex subunit Ask1)
- atb2 (tubulin alpha 2)
- btn1 (battenin CLN3 family protein)
- cdc2 (cyclin-dependent protein kinase Cdk1/Cdc2)
- dad1 (DASH complex subunit Dad1)
- dad2 (DASH complex subunit Dad2)
- dad3 (DASH complex subunit Dad3)
- dad4 (DASH complex subunit Dad4)
- dad5 (DASH complex subunit Dad5)
- dam1 (DASH complex subunit Dam1)
- dic1 (meiotic dynein intermediate chain Dic1)
- dis1 (TOG/XMAP215 microtubule plus end tracking polymerase Dis1)
- dlc2 (dynein light chain Dlc2)
- dnm1 (dynamin-related GTPase Dnm1)
- duo1 (DASH complex subunit Duo1)
- jnm1 (dynactin complex subunit dynamitin)
- mad1 (mitotic spindle checkpoint protein Mad1)
- mal3 (microtubule-binding protein Mal3)
- mcp6
- mto1 (gamma tubulin complex linker Mto1)
- mug5 (protein mug5)
- myo1 (myosin I myo1)
- myp2 (Myo3-like myosin II heavy chain myp2)
- nda2 (tubulin alpha 1)
- nda3 (beta-1 tubulin)
- ndc80 (protein Ndc80)
- nuf2 (protein Nuf2)
- num1 (dynein-anchoring factor Num1)
- plo1 (Polo kinase Plo1)
- spc19 (DASH complex subunit Spc19)
- spc24 (protein Spc24)
- spc25 (Ndc80 complex subunit Spc25)
- spc34 (DASH complex subunit Spc34)
- ssm4 (dynactin microtubule-binding subunit, p150-Glued Ssm4)

GO term: microtubule-based movement
A microtubule-based process that results in the movement of organelles, other microtubules, or other cellular components. Examples include motor-driven movement along microtubules and movement driven by polymerization or depolymerization of microtubules.
Identifier: GO:0007018
Parent terms: is a microtubule-based process
Child terms with annotated genes: transport along microtubule (35); establishment of mitochondrion localization, microtubule-mediated (2); microtubule sliding (1); chromosome movement towards spindle pole (12); microtubule polymerization based movement (7); microtubule plus-end directed mitotic chromosome migration (2); spindle pole body-led chromosome movement during mitotic interphase (1)
